# autoimmune polyendocrine syndrome

Organism: Xenopus laevis
Source: Alliance of Genome Resources disease annotations
Evidence codes: IEA electronic annotation

An autoimmune disease of endocrine system characterized by abnormal functioning of the immune system that causes auto-reactivity against endocrine organs.

Associated genes (1):
- aire.L (autoimmune regulator L homeolog): implicated via orthology, IEA based on AIRE (Hsa)

Further genes annotated to more specific terms (3):
- gh1.L (growth hormone 1 L homeolog)
- gh1.S (growth hormone 1 S homeolog)
- ghrh.L (growth hormone releasing hormone L homeolog)

Identifier: DOID:14040
Synonyms: AIRE deficiencies; AIRE deficiency; APECED; autoimmune polyendocrinopathies; autoimmune polyendocrinopathy; autoimmune polyendocrinopathy, candidiasis, ectodermal dystrophy
Parent terms: is a autoimmune disease of endocrine system
Child terms with annotated genes: autoimmune polyendocrine syndrome type 1 (4)
